polyphalangy
Mus musculus, Mouse Genome Informatics, Mammalian Phenotype annotations of single-gene genotypes

increased number of phalanges in any of the digits

Identifier: MP:0000413
Parent terms: is a abnormal phalanx morphology

Genes whose perturbation gives this phenotype (8):
- Cyp51 (cytochrome P450, family 51): Cyp51<tm1.1Bfro>/Cyp51<tm1.1Bfro> PMID:21705796
- Gli3 (GLI-Kruppel family member GLI3): Gli3<Xt-J>/Gli3<+> PMID:17400206
- Mks1 (MKS transition zone complex subunit 1): Mks1<tm1a(EUCOMM)Wtsi>/Mks1<tm1a(EUCOMM)Wtsi> PMID:23454480
- Rai1 (retinoic acid induced 1): Rai1<tm1Jrl>/Rai1<tm1Jrl> PMID:15746153
- Recql4 (RecQ protein-like 4): Recql4<tm1Glu>/Recql4<tm1Glu> PMID:15703196
- Rgsc116: Rgsc116/Rgsc116<+>
- Wdr19 (WD repeat domain 19): Wdr19<twto>/Wdr19<twto> PMID:22228095
- Zbtb16 (zinc finger and BTB domain containing 16): Zbtb16<lu>/Zbtb16<lu>; Zbtb16<lu>/Zbtb16<+>; Zbtb16<lu-Sfd>/Zbtb16<+> PMID:6067640; 1 more
